Organism: Homo sapiens
Source: Enrichr library Rummagene kinases
Set type: gene sets mined from supplementary tables of open-access papers
Resource: https://rummagene.com/

Genes (56):
- EPHA4 (EPH receptor A4)
- EPHA7 (EPH receptor A7)
- EPHB1 (EPH receptor B1)
- EPHB2 (EPH receptor B2)
- EPHB3 (EPH receptor B3)
- EPHB4 (EPH receptor B4)
- EPHB6 (EPH receptor B6)
- EPHX1 (epoxide hydrolase 1)
- EPHX2 (epoxide hydrolase 2)
- EPHX3 (epoxide hydrolase 3)
- EPM2A (EPM2A glucan phosphatase, laforin)
- EPM2AIP1 (EPM2A interacting protein 1)
- EPN1 (epsin 1)
- EPN2 (epsin 2)
- EPN3 (epsin 3)
- EPOR (erythropoietin receptor)
- EPRS1 (glutamyl-prolyl-tRNA synthetase 1)
- EPS15 (epidermal growth factor receptor pathway substrate 15)
- EPS15L1 (epidermal growth factor receptor pathway substrate 15 like 1)
- EPS8L1 (EPS8 signaling adaptor L1)
- EPS8L2 (EPS8 signaling adaptor L2)
- EPS8L3 (EPS8 signaling adaptor L3)
- EPSTI1 (epithelial stromal interaction 1)
- ERAL1 (Era like 12S mitochondrial rRNA chaperone 1)
- ERBB3 (erb-b2 receptor tyrosine kinase 3)
- ERC1 (ELKS/RAB6-interacting/CAST family member 1)
- ERCC1 (ERCC excision repair 1, endonuclease non-catalytic subunit)
- ERCC2 (ERCC excision repair 2, TFIIH core complex helicase subunit)
- ERCC3 (ERCC excision repair 3, TFIIH core complex helicase subunit)
- ERCC4 (ERCC excision repair 4, endonuclease catalytic subunit)
- ERCC5 (ERCC excision repair 5, endonuclease)
- ERCC8 (ERCC excision repair 8, CSA ubiquitin ligase complex subunit)
- ERF (ETS2 repressor factor)
- ERG (ETS transcription factor ERG)
- ERGIC1 (endoplasmic reticulum-golgi intermediate compartment 1)
- ERGIC2 (ERGIC and golgi 2)
- ERGIC3 (ERGIC and golgi 3)
- ERH (ERH mRNA splicing and mitosis factor)
- ERI1 (exoribonuclease 1)
- ERI2 (ERI1 exoribonuclease family member 2)
- ERI3 (ERI1 exoribonuclease family member 3)
- ERICH1 (glutamate rich 1)
- ERICH5 (glutamate rich 5)
- ERLEC1 (endoplasmic reticulum lectin 1)
- ERLIN1 (ER lipid raft associated 1)
- ERLIN2 (ER lipid raft associated 2)
- ERMAP (erythroblast membrane associated protein (Scianna blood group))
- ERMARD (ER membrane associated RNA degradation)
- ERMN (ermin)
- ERMP1 (endoplasmic reticulum metallopeptidase 1)
- ERN1 (endoplasmic reticulum to nucleus signaling 1)
- ERN2 (endoplasmic reticulum to nucleus signaling 2)
- ERP27 (endoplasmic reticulum protein 27)
- ERP29 (endoplasmic reticulum protein 29)
- ERP44 (endoplasmic reticulum protein 44)
- ERRFI1 (ERBB receptor feedback inhibitor 1)

Set: PMC10350897-j biol-2022-0528-S1.pdf-53-EPHA3 EPHA3
Study: PMC10350897
